Organism: Homo sapiens
Source: DoRothEA, low-confidence levels D and E
Confidence scale: A (highest, curated) to E (lowest, predicted from motifs or co-expression)

Confidence E, positive mode of regulation (741):
UBE2J2, XIRP2, FAM110A, IGF2, NADK, RPE65, KPLCE, HSPB3, RHOH, PRSS53, SLC43A2, CAV3, KLHL13, PPP4C, TBC1D24, PRSS33, TRAP1, NHLRC4, SMPX, NCAM1, PRAME, CLUL1, PIGT, CNTN6, CHRNA1,
TMEM52, MYL2, DNAAF5, CARS1, CACTIN, C17orf100, NKX2-1, HLA-DRB5, TSPAN4, AHCTF1, MCC, IRX2, IDI1, MXRA8, CFD, JSRP1, ASB11, S100A13, TERT, MYH1, APOBEC2, WDR37, TSPAN32, FABP3, SMC6,
MRPS34, OR7G1, SYT8, GAMT, LMOD3, REXO1, CYP2W1, CRACR2A, NPW, SLCO1B3, KCNS2, KRT2, AMZ1, CFAP126, ADAMTSL1, DPH1, ZNF174, SLF2, NCAPG2, ASB5, PSMF1, TNPO1, POLN, ECE2, VPS16,
HPD, RBFOX1, TMEM74B, DES, TAS1R3, SNPH, LFNG, KRT77, PLCH2, TRNT1, MYBPH, SLC51B, FBXL14, SDHA, GPR119, ELFN1, HBZ, C10orf71, SCNN1D, KRABD1, IRX4, FBP2, TJP1, WFIKKN1, ANO9,
NFYC, TRDN, SEPHS1, DCAF5, LCE1E, INTU, OSBPL5, MYL11, MYOD1, LYZL2, CD151, LRPAP1, HAVCR1, CBARP, SSUH2, TG, CASP14, HEATR3, PKP1, SH3BP2, PPP1R1A, ALPK2, GTPBP4, GAK, P2RX6,
NMRK2, DNHD1, TNNI1, PKP3, DNAJA4, SUPT20H, ZNF395, CACNA1S, TNNC1, NEBL, MYL5, DGKD, DHRS7C, BDP1, RNF186, CDHR5, LCE1A, TAGLN3, PAQR5, PKDCC, CNTN4, TIGD7, KRTAP8-1, NME3, GAS1,
TNNC2, AMPD1, IRF4, SBNO2, NLGN3, H3C7, ATP8B3, IL10, NSD2, CUL4A, MYT1L, MRPL23, SASH1, ZP1, SLC25A6, PPDPFL, MTRNR2L4, USP54, ACTN2, KPRP, BICDL2, CEP104, CRACR2B, UNC45B, PLEKHN1,
PACC1, AKR1C3, PEAK3, POMC, FAAP20, ADAM33, TCF3, FGFR3, OR2M2, CACNA1H, SPRR2E, FLG2, OR9A2, RNH1, SLC35E2B, B4GALNT3, KCNA7, GMDS, PPT1, PRPF38B, MYOM3, MKNK2, NXN, TRIM63, PABPN1L,
DNAH2, ATP11B, SEMG2, SERPINA12, LTA4H, REEP6, SEMG1, SRR, DICER1, ASB10, HIPK3, MYH7, MBD3, ANKRD2, GFY, TTLL7, SPAG17, RRP1B, PMP22, SYPL2, IP6K3, RCAN3, ZNRF1, POGZ, FBXO16,
TACC3, TNNT3, USP14, LEMD1, KRT14, CDK11A, NOP56, MYADML2, GNRH2, GALNT17, RBBP7, HMGCR, SLC4A11, ARSF, PIDD1, SLBP, ANGPT4, ORC3, C11orf21, CAVIN4, HSFX2, ACLY, BHLHE40, CTNS, CAMK2A,
CASQ1, CELF5, RPGRIP1, NRAP, ABCA10, TRIM54, NTHL1, SYNPO2, PNO1, INHBC, SMAD1, ZNF649, MYH6, HAGHL, FAM227A, PPP1R27, EXOC2, FBXW7, FRMPD3, RNF223, ATP6V0A1, FSTL3, MYBPC1, SLX4, NEXN,
SPRR4, WRNIP1, SLC36A2, NHERF2, EIF3B, SESN3, CAPN10, IFT38, NELFE, CSNK1G2, POPDC3, METTL4, ZNF205, SLC10A5, MYL1, TMEM129, BRSK2, CA3, ABR, SLC26A1, CMTR2, P2RX5, ACTA1, SNCA, ABCC1,
ADI1, SLC7A7, MIB2, TNFRSF18, PDGFC, TNIP2, TNIP3, DUSP26, FDX2, APLN, LRTM1, KDM5A, DDIT4L, ZYG11B, DIXDC1, FBXL16, MAGEC3, DTNA, MOB2, NQO2, NOC2L, TPGS1, SLC9B1, FLYWCH1, EPS8L2,
MEGF10, ADARB2, ATF3, TTLL10, LCE2C, IRF7, MYH2, MYBPC2, GNG13, DONSON, DERL3, SLC6A13, MUC1, FZR1, ZNF57, PLEKHA1, IQSEC3, LRRC2, GABRD, SGCG, AXIN1, NPHS2, SCAMP4, ZBED1, FNDC10,
TSC2, ABCA9, ARHGEF10, ZIC1, PTPRA, ADRA2C, LORICRIN, MTMR10, KRT5, CDH15, SLC2A5, BEST3, KCTD8, CLDN18, MAGI2, REX1BD, TP53, STUB1, CFAP61, BCAP29, BCL2L13, SH2D3C, COLEC11, TRMT112, RPL3L,
ART3, PANK4, CUL5, CBFA2T2, PRL, OPALIN, PDIA2, NRL, PERM1, BTBD2, EDEM2, LY86, NAV3, ARPP21, CSRP3, TTN, CCDC77, CACNG1, IDI2, PDYN, NOLC1, ATL2, TTYH3, TUBB2A, KDM2A,
SCUBE2, NCLN, IFITM5, PAX4, MED16, LRRC74B, CCNL2, DHRSX, KRTAP5-1, PLXNA2, ZNF596, PRKAG3, DMRT1, IFITM2, SPATA3, KRT1, KLHL41, DECR2, ABRA, CHMP4B, IGFN1, KIF25, EPGN, LRRC14B, ARHGDIG,
HJV, MRPL20, HUS1B, KMO, MORN1, PSME4, TCAP, CDC25B, NRSN2, LINGO4, STAC3, EME2, CTNNA3, MYO18B, DNAAF9, MYOT, STX3, NTM, KHDC1, RHOT2, KRT25, RER1, DCD, DOCK7, ZC3H13,
INTS1, CTBP1, HCN2, NFIC, SLFN14, ANO3, ENO3, SERPINB9, SLC25A22, SCN4A, TRPC4AP, MRLN, NELFA, GBE1, KRTAP13-3, HLA-DRB1, CSMD1, TALDO1, MMP25, ZNF597, SORBS1, TMEM184A, MUC5B, OR9Q2, OVCA2,
NCMAP, RYR1, PGGHG, PPARGC1B, C1QTNF1, ITFG2, MMS19, KRTAP3-1, EEF1A2, ADORA2A, DDN, ARHGEF16, KRT32, HES5, RASSF7, KRT39, VCAN, TMPRSS3, C20orf141, SLC49A3, ALOX12B, STX17, TPPP, HNRNPLL, SPPL2B,
RSPO4, CHST12, MYPN, SMPD3, HAUS3, GRAMD1B, LUC7L, ZNF598, ITSN1, NKX2-5, ZNF263, WDR81, DDX11, DSC1, TMEM278, JADE2, TGM3, DNASE1L2, CAPN15, MYLK2, TCP11L1, TP53RK, FAAH, KLHL40, ZFAND2A,
ZFYVE16, TBC1D2B, SAMD11, KRTDAP, CACNG6, GNPTG, NAA60, TMEM120B, KLRK1, KRTAP11-1, RSPO1, LYRM2, ANKRD9, ASMTL, MYL3, PPP1R3A, PFKP, REV3L, LRRTM3, SLC9A3, CCDC127, WBP4, MAEA, ASB15, FAM193A,
LMF1, SIGLEC1, LRRC47, ELANE, FIRRM, TYRP1, IFITM3, CCNL1, PLEKHG4B, SLC26A6, ACTN3, PRKCZ, TRMT9B, PIGQ, TRPV3, GPC1, DLGAP1, MYOZ1, SIRT3, UNCX, TRPV1, BRD9, LCE1C, RGS12, PRKAR1B,
ADAT3, ATP6V0C, TH, LSP1, ANTKMT, KANK1, ZNF710, TNNT1, DNAAF10, PKM, TTC7B, CKM, KLHL17, TMEM51, XIRP1, OR2M3, PRKAR1A, LCE1B, SPON2, WDR90, SYNPO2L, DIPK1A, SIMC1, GEMIN4, TNNI2,
KLHL38, DRAP1, TSPAN8, LCE2D, ADAP1, UVSSA, ZFX, ATP8B4, SLC38A4, LIMA1, BAIAP3, KRTAP5-6, DIP2C, CCDC154, DDX31, KREMEN2, PYGM, ANKRD13A, UNKL, SERPINB7, SRL, LHX2, STYXL2, MB, ARSG,
GTPBP6, SMARCC1, SPRR2G, S1PR4, VGLL2, NFRKB, LRRC7, ACACB, ARID1B, PDE4C, CIMAP1D, SBSN, MYOG, CDON, CALML5, RNF4, ISX, ARHGAP45, KCNN3, CDX2, IRX1, MMP23B, KCNT2, LAPTM5, SHCBP1,
ADD1, DGCR6, DUSP13B, TECRL, CTNND2, S1PR2, URM1, TMEM80, NME4, MYOZ2, ZNF407, ATP2A1, ZFY, OR5P3, LRRC38, MAST2, SP100, CMYA5, TAF12, HNRNPH1, EFNA2, NEB, ADAMTS10, FOXO3, PRDM2,
APC2, PALM, DOT1L, ATE1, PGLYRP3, SMYD1, GYG2, FBXO25, CACNA2D4, ARHGAP6, SLN, ZSCAN10, RPS6KC1, KISS1R, SLC6A12, JMY, CT45A1, CHRND, IL36RN, TRIM55, LMOD2, LRRC49, PTGS1, TLE5, FAM20C,
ARHGAP11A, WFDC5, KRT80, RSAD1, MAPK8IP3, USP40, PKD1, MAD1L1, THNSL2, MLIP, ARSL, LCE2B, HECTD1, PITX2, C2CD4C, TMEM239, FREM1, WNT5B, EMC7, JMJD8, MDM2, HOXC10, HHATL, ITPR1, SUN1,
FAM89B, TIAM2, SRRM2, COX6A2, GLRX, FLNC, PRR25, ERC1, DSG1, PSAPL1, GRIN3A, CTPS1, ANKRD1, CFAP74, ZNF554, RPS15A

Transcription factor: MYF6 (myogenic factor 6)
